Relations of Homo sapiens VCPKMT in MSigDB transcription factor motif sets, through Pathway Commons

VCPKMT has its expression controlled by E4F1; FOXC1; FOXF2; FOXL1; FOXO3; FOXO4; FOXQ1; GATA1; GFI1; HNF1A; LEF1; MYB; NF1; NR1H4; NR3C1; PGR; POU1F1; SRY; TP53.